Organism: Mus musculus
Source: Alliance of Genome Resources disease annotations
Evidence codes: IEA electronic annotation

Associated genes (6):
- Muc2 (mucin 2): marker via orthology, IEA based on Muc2 (Rno)
- Tnfrsf1a (tumor necrosis factor receptor superfamily, member 1a): marker via orthology, IEA based on Tnfrsf1a (Rno)
- Cyp1a1 (cytochrome P450, family 1, subfamily a, polypeptide 1): marker via orthology, IEA based on Cyp1a1 (Rno)
- Muc5ac (mucin 5, subtypes A and C, tracheobronchial/gastric): marker via orthology, IEA based on Muc5ac (Rno)
- Il4 (interleukin 4): marker via orthology, IEA based on Il4 (Rno)
- Muc4 (mucin 4): marker via orthology, IEA based on Muc4 (Rno)

Further genes annotated to more specific terms (31):
- Abo (ABO, alpha 1-3-N-acetylgalactosaminyltransferase and alpha 1-3-galactosyltransferase)
- Actr3 (ARP3 actin-related protein 3)
- Bud31 (BUD31 homolog)
- Cd1d1 (CD1d1 antigen)
- Cd1d2 (CD1d2 antigen)
- Cd86 (CD86 antigen)
- Ctla4 (cytotoxic T-lymphocyte-associated protein 4)
- Ctsb (cathepsin B)
- Fas (Fas cell surface death receptor)
- Fasl (Fas ligand)
- Foxp1 (forkhead box P1)
- Glud1 (glutamate dehydrogenase 1)
- H2-Aa (histocompatibility 2, class II antigen A, alpha)
- H2-Ab1 (histocompatibility 2, class II antigen A, beta 1)
- H2-Eb1 (histocompatibility 2, class II antigen E beta)
- H2-Eb2 (histocompatibility 2, class II antigen E beta2)
- Igf2 (insulin-like growth factor 2)
- Ihh (Indian hedgehog)
- Il13 (interleukin 13)
- Il33 (interleukin 33)
- Il5 (interleukin 5)
- Krt18 (keratin 18)
- Mir192 (microRNA 192)
- Mir223 (microRNA 223)
- Pdcd1 (programmed cell death 1)
- Serpinf1 (serine (or cysteine) peptidase inhibitor, clade F, member 1)
- Slc17a8 (solute carrier family 17 (sodium-dependent inorganic phosphate cotransporter), member 8)
- Stat6 (signal transducer and activator of transcription 6)
- Timd4 (T cell immunoglobulin and mucin domain containing 4)
- Tlr2 (toll-like receptor 2)
- Tlr4 (toll-like receptor 4)

Disease: parasitic helminthiasis infectious disease
A parasitic infectious disease that occurs when part of the body is infested with parasitic worms such as cestodes, nematodes and trematodes.
Identifier: DOID:883
Synonyms: helminthiases; helminthiasis; helminth infection; helminthosis; nematomorpha infection; nematomorpha infections
Parent terms: is a parasitic infectious disease
Child terms with annotated genes: hymenolepiasis (2); trichostrongyloidiasis (1); clonorchiasis (3); echinococcosis (9); Nematode Infections (5); Trematode Infections (21); Animal Helminthiasis (1); Cestode Infections (9)
